Organism: Macaca mulatta
Source: Gene Ontology annotations
Aspect: molecular function
Evidence codes: IEA electronic annotation

Genes annotated directly: enables, IEA (5):
- AKR1C2 (aldo-keto reductase family 1, member C2)
- LOC722496 (aldo-keto reductase family 1 member C8)
- LOC711440 (aldo-keto reductase family 1 member C3)
- AKR1D1 (aldo-keto reductase family 1 member D1)
- AKR1C1 (aldo-keto reductase family 1, member C1 (dihydrodiol dehydrogenase 1; 20-alpha (3-alpha)-hydroxysteroid dehydrogenase))

GO term: 3-alpha-hydroxysteroid 3-dehydrogenase [NAD(P)+] activity
Catalysis of the reaction: a 3alpha-hydroxysteroid + NAD(P)+ = a 3-oxosteroid + NAD(P)H + H+.
Identifier: GO:0140169
Parent terms: is a steroid dehydrogenase activity, acting on the CH-OH group of donors, NAD or NADP as acceptor
